Organism: Homo sapiens
Source: Harmonizome dataset PFOCR Pathway Figure Associations 2024
Set type: pathway
Association: protein-pathway associations extracted from figures in published literature
Measurement: association by literature curation

Genes (8):
- BAD (BCL2 associated agonist of cell death)
- BAX (BCL2 associated X, apoptosis regulator)
- BID (BH3 interacting domain death agonist)
- CASP3 (caspase 3)
- CASP9 (caspase 9)
- CTNNB1 (catenin beta 1)
- DIABLO (diablo IAP-binding mitochondrial protein)
- FADD (Fas associated via death domain)

Set: PMC2841246__F4
COX-2 inhibitors on apoptosis (Pathway Figure Optical Character Recognition, )
Study: PMC2841246
Link: https://pfocr.wikipathways.org/figures/PMC2841246__F4.html
